Organism: Bos taurus
Source: Gene Ontology annotations
Aspect: biological process
Evidence codes: IBA biological aspect of ancestor; IEA electronic annotation; ISS sequence or structural similarity

Genes annotated directly (3):
- IL23A (interleukin 23 subunit alpha): involved in, IBA; IEA
- BRD2 (bromodomain containing 2): involved in, ISS
- EP300 (E1A binding protein p300): involved in, IEA

GO term: positive regulation of T-helper 17 cell lineage commitment
Any process that activates or increases the frequency, rate or extent of T-helper 17 cell lineage commitment.
Identifier: GO:2000330
Synonyms: positive regulation of T-helper 17 cell fate commitment; positive regulation of Th17 cell lineage commitment; positive regulation of Th17 fate commitment
Parent terms: is a positive regulation of cell fate commitment; is a positive regulation of T-helper 17 cell differentiation; is a regulation of T-helper 17 cell lineage commitment
Regulates: positively regulates T-helper 17 cell lineage commitment
